CES1 (Homo sapiens): relations recorded in curated interaction databases

CES1 interacts with AHNAK2 (IntAct) [PMID 32296183]; BMPR2 (HPRD) [PMID 15188402]; CREB3 (IntAct/BioGRID) [PMID 21516116]; CYSRT1 (IntAct/BioGRID) [PMID 32296183]; EBP (IntAct) [PMID 32296183]; GORAB (IntAct/BioGRID) [PMID 32296183]; GUSB (BioGRID/HPRD) [PMID 10562416]; KPRP (IntAct/BioGRID) [PMID 32296183]; PDZK1IP1 (IntAct/BioGRID) [PMID 32296183]; PLSCR4 (IntAct/BioGRID) [PMID 32296183]; PRXL2A (BioGRID) [PMID 33961781]; SAR1A (IntAct/BioGRID) [PMID 32296183]; SRRT (BioGRID) [PMID 33961781]; VCP (BioGRID) [PMID 35562734]; VENTX (IntAct/BioGRID) [PMID 32296183]; ZRANB1 (BioGRID) [PMID 35944360].